Organism: Aspergillus nidulans FGSC A4
Source: Gene Ontology annotations
Aspect: biological process
Evidence codes: IEA electronic annotation

Genes annotated directly (1):
- ANIA_06528 (CAAX prenyl protease): involved in, IEA

Further genes annotated to more specific terms (1):
- ANIA_11231 (zinc metalloprotease)

GO term: CAAX-box protein maturation
A series of specific posttranslational modifications to the CAAX box region of CAAX box proteins. CAAX box proteins are eukaryotic proteins that contain a CAAX motif where the C is a cysteine, the two A residues are aliphatic amino acids and the X can be one of several amino acids. The CAAX-box proteins undergo three sequential, enzymatic, post-translational modifications essential to their targeting: First, the proteins are prenylated by one of two prenyltransferases called farnesyltransferase and geranylgeranyltransferase-I. Prenylation results in the covalent attachment of either farnesyl or geranylgeranyl isoprenoid groups to the cysteine in the CAAX box motif. Prenylation is followed by proteolytic removal of the last three amino acids of the protein (AAX). Finally, the newly exposed carboxylate group of the isoprenylcysteine is methylated by an ER-associated prenyl-dependent carboxylmethyltransferase.
Identifier: GO:0080120
Parent terms: is a protein maturation
Child terms with annotated genes: CAAX-box protein processing (2)
